# STK33 IDG kinase ARCHS4 coexpression

Organism: Homo sapiens
Source: Enrichr library ARCHS4 IDG Coexp
Set type: genes whose expression correlates most with the named gene across public RNA-seq samples
Resource: http://amp.pharm.mssm.edu/archs4

Genes (299):
CLN5, FOXL2NB, CCDC180, OLA1P3, WHAMMP3, CYP46A1, SULT1C5P, ZNF37BP, PKD1L2, ANKRD36BP2, CRYBB2P1, SHC4, KIAA1328, CFLAR, NEDD4, ZNF37A, CSTPP1, ANKLE1, INTU, AKR1B15, TRAPPC3L, FAM221A, HLA-L, WDPCP, SUCLG2P4,
ABCC9, FCRL5, KCNE4, PRDM5, DNAH7, RP11-10O17.1, MYORG, ALG11, ACOT11, RP1L1, CAPS2, CYB5R4, RP11-307A17.2, RP5-1000K24.2, HLA-DQA1, PGBD2, RP11-536C10.3, NXNL2, TEX9, GPR137C, TIGD1, TCAF2, PCDHA4, AP002962.1, CFAP221,
CCDC148, UNC80, SLC27A5, EFCAB12, CCDC90B, DYNAP, NWD1, EPB41L4A, FBXO15, HNRNPA1P54, TMEM212, CDKL5, CFAP54, KLF8, TCTN1, DELEC1, LCLAT1, CHST12, RPS4XP5, DNAAF1, LDHAL6CP, KIF6, XRCC2, RILPL2, RP11-9J18.1,
KCNV1, PGM5P2, RP11-124L9.2, DNAH6, ABCA9, KLRD1, TMEM106B, ATP9B, APOL4, MIPOL1, ZNF445, CNTNAP3B, RGSL1, SLC22A20P, RP11-526A4.1, LINC00680, EFCAB6, ZNF26, PEAK1, ZNF333, HYKK, ACSF3, PPIAL4G, IQCF3, GALR1,
BLOC1S6, B4GALNT2, INO80C, MRPS5, TMEM182, CYSLTR1, CCDC144A, ALPK1, PATE4, GSTO2, ZNF667, FAM111B, ZDHHC15, ODF2L, WFDC1, SRD5A1, TPH2, RP11-47I22.4, CYP3A5, DNAH2, RP11-822E23.6, AOPEP, POU5F2, REXO1L1P, PARP15,
ARL17A, GSTM2, SPATA17, ZNF562, PRDM7, EPS15P1, ARL10, ASTN2, SLC22A25, KCNB1, ORC4, NPAP1, TOGARAM2, PLEKHA5, ZNF519, C2orf81, ROCK1P1, STARD9, UTS2B, C2CD3, C12orf76, CFAP69, KIR3DX1, ZNF480, MCF2L2,
DNM1P51, ADAMTSL3, NOPCHAP1, LHFPL5, HELB, LINC02898, FAM241A, ZNF347, CFAP70, CCDC169, CYB5R5, RP11-153M7.3, MYLK3, FAM228B, SZT2, DCDC1, GOLGA2P5, RNFT2, MC2R, SCART1, FSIP2, HTRA4, DNAJC10, IGFL4, FYB2,
PUS7L, AC079753.4, TPTEP1, FAM47E, SLC14A2, SLC35E3, CCDC122, ANKRD20A3P, SULT1B1, UGGT2, ARHGAP28, RP5-1063M23.3, FGGY, VWA3B, AC024560.3, NFX1, TRIM4, FAM169BP, EFHC1, ZC3H11D, HYDIN, ZNF780A, CCDC13, RP11-646I6.3, CCDC30,
ANKRD20A19P, OR11A1, CECR7, TTC34, PCSK5, FGF13, GOLGA2P11, ELOC, ZNF670-ZNF695, ZNF280D, SLFN12L, ADAM32, HTN1, SPTLC3, CTD-2311M21.2, ATXN3, DNAH12, SPEF2, FTO, ZSCAN30, WTIP, HEMK2, CEP43, BMS1P17, CMSS1,
XAF1, SEPTIN7P2, SFT2D2, RP11-574M7.1, NEGR1, FNTA, MGAT4C, TEX35, SUMF1, RPAP2, ASB4, ZNF471, DRC8, ASB3, CNKSR3, GSG1, TTC7B, DPY19L2P2, FRK, KYNU, GADL1, ZNF506, OPRM1, ATP5F1AP10, AC008072.1,
RP11-484L7.2, RAD51D, MORC4, CCDC171, MPP4, RP11-453N18.1, CTD-2554C21.2, GYG2P1, FAM120C, C4BPB, REDIC1, ATP10B, SSTR2, POTEC, FBXL2, KIAA2012, C4orf36, SHISA9, GNRHR2, RP11-308D16.2, MROH7, ERVW-1, CCDC125, TMEM231, OPHN1,
C12orf60, SPATA6L, AC009299.4, RDH16, ANKEF1, ASPA, MBD5, LCN15, DDHD1, HTN3, EPPIN, GLIPR1L2, DMAC2L, EFCAB3, CFAP92, RP11-749H20.3, TMC2, MTRFR, RASEF, FOXD4L5, FAM135B, GH1, RP11-455G16.1, RP11-74M13.4
